eea1
Homo sapiens, Harmonizome dataset GeneRIF Biological Term Annotations

early endosome antigen 1.  (NCBI Entrez Gene Database, 8411)

Set type: biological term
Association: gene-biological term associations from literature-supported statements describing functions of genes
Measurement: association by literature curation

Genes (16):
AKT1 CCDC88A EEA1 EGFR GIPC1 HGS MAPK1 PIKFYVE PLEKHF2 RAB31 RAB5A SLC2A4 SNX3 STEAP4 VCP WDFY2
